Organism: Homo sapiens
Source: miEAA, miRTarBase mature

microRNAs (23):
- hsa-miR-7847-3p
- hsa-miR-7154-3p
- hsa-miR-5580-5p
- hsa-miR-1207-5p
- hsa-miR-184
- hsa-miR-505-3p
- hsa-miR-766-5p
- hsa-miR-30b-5p
- hsa-miR-4644
- hsa-miR-5192
- hsa-miR-335-5p
- hsa-miR-4306
- hsa-miR-765
- hsa-miR-148b-3p
- hsa-miR-6894-5p
- hsa-miR-3135b
- hsa-miR-185-5p
- hsa-miR-4693-3p
- hsa-miR-130a-3p
- hsa-miR-30c-5p
- hsa-miR-130b-3p
- hsa-miR-152-3p
- hsa-miR-128-3p

microRNA set: CSF1
